Gene list: Familial interstitial fibrosis
Species: Homo sapiens
Database: Enrichr library Rare Diseases AutoRIF ARCHS4 Predictions
Set type: genes associated with a disease
Resource: https://amp.pharm.mssm.edu/geneshot/

Genes (200):
ABCC1, ABCD1, ACTN1, ACTN4, ADGRA2, AMPD3, ANO6, ANXA11, ANXA5, APH1A, APLP2, ARAP1, ARHGAP31, ARHGEF11, ARHGEF2, ATP13A3, BCL3, C1QC, CAPG, CAPN2, CAPNS1, CAPZB, CD151, CD163, CD68,
CD81, CEBPB, CHMP4B, CHPF2, CLCN7, CRTAP, CTDSP1, CTSA, CTSB, CTSD, CTSH, CTSL, CTSZ, CYFIP1, DNASE1L1, DNM2, DRAM1, EFEMP2, EHBP1L1, EHD1, EHD2, EHD4, ELF4, EMILIN1, EMILIN2,
ENG, EPAS1, FAM20C, FCGRT, FLII, FLNA, FOSL2, FURIN, GAA, GAK, GAS6, GNAI2, GNS, GPR84, GRINA, GRN, H6PD, HDLBP, HEG1, HEXB, ICAM1, IER3, IFNGR2, IGF2R, IL13RA1,
INF2, INPPL1, ISY1-RAB43, ITGB1, ITGB5, LAMB2, LAMC1, LAMP1, LASP1, LGALS1, LILRB2, LMNA, LRP1, LRP10, LTBP2, MAFK, MAN2B1, MAP2K3, MAPKAPK2, METRNL, MGAT1, MGAT4B, MMP14, MMP19, MOB3C,
MRC2, MSC, MSN, MVP, MYH9, MYO1C, MYO9B, MYOF, NAGLU, NCOR2, NDST1, NEK7, NFE2L1, NFKB2, NIBAN2, NINJ1, NOTCH2, NPC2, NUCB1, OGFR, PACSIN2, PALM2AKAP2, PDCD1LG2, PFKFB3, PLAUR,
PLEKHM2, PLEKHO2, PLXNB2, PLXND1, PNPLA6, PPARD, PPP1R12C, PPP1R18, PSAP, PXDC1, PXN, RAB35, RAB5C, RAPGEF1, RCN3, RELB, RIPK1, RNH1, RRAS, RRBP1, S100A11, SBNO2, SDF4, SEC61A1, SEPTIN9,
SIGLEC1, SIRPA, SLC12A4, SLC15A3, SLC16A3, SLC38A10, SLC39A13, SNX33, SNX9, SOCS3, SPHK1, SPSB1, SQOR, SQSTM1, SRC, STAT6, SZRD1, TBC1D2, TBC1D2B, TCIRG1, TFE3, TGFB1, TGFBR2, TGOLN2, TICAM1,
TIMP2, TLN1, TMBIM1, TMEM127, TNFAIP2, TNFRSF1A, TNFRSF1B, TNIP1, TNS3, TOM1, TPCN1, TPD52L2, TPM4, TRIM25, TRIM8, TRIP10, TSPAN4, TYMP, UNC93B1, VASP, WDR1, WDR81, ZC3H12A, ZDHHC5, ZYX
